Organism: Homo sapiens
Source: KEA3, Cheng.PPI library
Content: binding partners compiled by Cheng and colleagues

Interacting proteins (50):
MAPK1, MAP2K2, RPS6KA4, KSR2, EGFR, MAP3K8, TRAF3, PAK1, TRAF6, PEBP4, PRKCI, PLK3, HRAS, TRIB3, VAV1, CASP9, RPS6KA2, YWHAB, PRKCZ, BLVRA, MAPK3, CFLAR, ELAVL1, ARRB2, CPNE4,
RAF1, EP300, MAPK14, GRB10, MAP3K4, CPNE1, CALR, HLA-B, CDK5, LAMTOR2, MAP3K1, MYC, MAPK8IP3, TRIB1, PEBP1, BIRC6, KSR1, LAMTOR3, BRAP, SUMO1, BRAF, ELK1, WNK1, VRK2, ARAF

Kinase: MAP2K1 (mitogen-activated protein kinase kinase 1)
